G-protein coupled serotonin receptor activity (GO:0004993)
Caenorhabditis elegans, WormEnrichr library Coexpression Predicted GO Molecular Function 2018

Set type: genes predicted for the term from their co-expression with genes already linked to it

Genes (200):
ckr-2, ceh-17, unc-36, ser-4, egl-23, nmr-1, acc-4, trp-1, kcc-2, unc-43, kcnl-1, unc-10, lgc-58, aex-6, snt-1, sulp-1, dop-3, seb-3, abts-3, acr-19, T04C9.1, rab-3, flp-11, twk-7, gbb-1,
flp-18, tmc-1, cka-2, pcdr-1, ncx-5, flp-1, syd-1, slo-2, cal-4, npr-16, ida-1, dop-5, npr-4, eat-4, twk-39, camt-1, ncx-4, K11H12.9, ser-2, snt-5, twk-43, ptl-1, glr-5, C09G1.4, odr-3,
lgc-50, kvs-1, ccb-1, lin-14, gar-1, tax-6, lgc-38, daf-37, snt-4, ubc-21, aat-5, tyra-2, F10E7.9, acr-12, gpa-3, cmk-1, lgc-39, egl-21, lgc-46, aex-3, klp-4, pde-4, cha-1, klu-2, kvs-3,
mec-7, unc-104, dyn-1, sta-1, mod-1, gar-2, acr-2, shw-1, inx-1, plc-1, trp-2, clip-1, odr-10, tom-1, nac-3, kin-2, kcnl-3, irk-1, mgl-2, saeg-1, pitp-1, unc-80, irk-3, flp-9, tba-5,
dop-2, H10E21.5, kcnl-2, exp-2, avr-14, unc-25, slo-1, npr-3, jnk-1, egl-3, lgc-37, scd-2, lgc-41, egl-47, kcnl-4, gar-3, glr-1, nhr-6, sbt-1, mec-1, tyra-3, mgl-3, twk-29, klu-1, cho-1,
cpna-5, glr-3, sad-1, flp-22, egl-36, lgc-57, npr-27, egl-2, tbc-18, shl-1, tag-180, lgc-30, lgc-4, twk-17, unc-14, snt-3, dkf-2, unc-7, trk-1, che-7, pde-1, kvs-2, unc-31, lgc-56, npr-18,
ser-3, snt-7, rab-37, unc-47, dop-6, daf-38, F21D12.3, gpa-2, tbc-8, amt-3, amt-2, gbb-2, arrd-17, unc-9, tig-2, unc-58, gpcp-1, mec-4, cat-1, ubc-17, unc-13, gpa-14, M03C11.1, gpa-7, marc-5,
tpa-1, pdfr-1, shk-1, glc-3, npr-28, ser-7, ckk-1, unc-18, mef-2, cpna-4, cest-19, unc-2, tbc-16, dop-1, flp-7, pag-3, unc-77, npr-1, gnrr-4, unc-103, lron-14, dgk-1, twnk-1, hif-1, flp-13
